Organism: Rattus norvegicus
Source: Gene Ontology annotations
Aspect: biological process
Evidence codes: ISO sequence orthology

Genes annotated directly (2):
- Tnfsf11 (TNF superfamily member 11): involved in, ISO
- Ecrg4 (ECRG4 augurin precursor): involved in, ISO

GO term: positive regulation of corticotropin-releasing hormone secretion
Any process that activates or increases the frequency, rate or extent of the regulated release of corticotropin-releasing hormone from a cell.
Identifier: GO:0051466
Synonyms: positive regulation of corticotropin-releasing factor secretion; positive regulation of CRF secretion; positive regulation of CRH secretion; up regulation of corticotropin-releasing hormone secretion; up-regulation of corticotropin-releasing hormone secretion; upregulation of corticotropin-releasing hormone secretion
Parent terms: is a regulation of corticotropin-releasing hormone secretion; is a positive regulation of peptide hormone secretion
Regulates: positively regulates corticotropin-releasing hormone secretion
